HAL-01
Homo sapiens, Harmonizome dataset COSMIC Cell Line Gene Mutation Profiles

A immortal human blood cell line cell that has the characteristics: Acute lymphatic leukemia (Cell Line Ontology, CLO_0050976)

Set type: cell line
Association: gene-cell line associations by mutation of gene in cell line
Measurement: gene mutation by data aggregation

Genes (498):
IQCE, CDC42BPG, DPYSL2, NTM, GPRIN2, PSMB10, EBAG9, RAB27B, RPL14, GLB1L3, BCL2L1, AP5Z1, PLSCR2, MUC2, CHRNG, PKP3, MBD2, NAA15, GRHPR, ANKRD36, KAT6B, TMPRSS9, TRIM29, ATP9B, FOXRED1,
XIRP2, SLC13A3, ATP10B, CCDC18, PTH2, NUTM2D, TF, RPS26, ITGA6, MSH6, PSMC3IP, POR, THUMPD3, ZNF667, CRK, PTPN11, FAM204A, DHX32, DNAH2, LRRC34, HTR1A, COL14A1, TRRAP, CTDSP1, GPN1,
CNTNAP5, ZBED4, MTM1, WRAP73, PCID2, ZSCAN5B, PITPNM1, ZNF425, FOXJ2, COIL, ZCCHC14, EPHA8, DCP1A, KRTAP4-9, RETSAT, BRI3BP, ABLIM2, LYPLAL1, SEPTIN4, NR3C1, ZC3H4, CRHR1, ITGA10, MYH4, FCGR3B,
CHPT1, ADGRF1, MYH13, RBM18, ARHGEF16, DNAJC22, MSR1, PRR12, DNAH10, PRPF8, RPUSD3, TRIO, KIAA0825, KRTAP4-16, EML4, SLC25A25, CFAP52, ZNF676, ZDBF2, COL6A3, RFX1, RIPOR3, LTA4H, SORBS3, ZC3H12C,
GRIA3, PCDHA4, PKD2L2, CCDC158, NOTCH2NLA, TLCD2, ALAS2, TRIM51, MCM9, MUC17, SALL4, PODXL, TTC7B, SCEL, CREBBP, EGLN1, ACSL5, CTDP1, KIFC1, RAMP1, COL15A1, ALKBH8, MYOM2, MAPK7, MX1,
USP2, FAAH2, YBX1, NUP214, LAMA2, RNF31, KCNS2, PSMD1, LRP1, IGHMBP2, MAMDC4, NFRKB, MNS1, CDH13, HLA-C, ALPK3, XYLT2, H2AC17, AP4E1, RASGRP3, FANCL, IL20RA, ASTN1, PRUNE2, RCBTB1,
R3HDM2, ENO3, DCST2, SPIB, GTF3C1, MTMR8, PROX1, IL22RA2, PTN, TMPRSS13, TIGD2, CSMD1, BCR, NCOA2, CIZ1, NPC1L1, SORBS1, PRSS2, DIPK1B, LPIN2, BSPRY, NTRK3, EP400, KDM4C, XKR5,
MMP7, TAF4B, ZNF517, PCDHB12, TTC31, KARS1, POT1, ZNF407, UNC5B, MIER2, ELAPOR1, OR1E1, FANCG, FAM53C, VENTX, UNC5A, GALC, ADCK1, CSTL1, HTR3E, TASOR, NIPAL1, COL3A1, THEMIS, GPATCH4,
DNAJC16, METTL3, MAGT1, SEC23B, PCDHB10, ADCY9, MLN, ABCA13, CCDC144A, ZNF841, ADGRV1, ZNF567, KIF27, UNC13C, RTTN, TLR6, GFPT2, TM2D2, PARD6B, DHX8, PRRG1, DLL4, LMTK1, PIK3CB, SCIN,
AGAP3, CHRD, AGMO, DRC10, COL6A1, MRPL37, ZNF79, DHRS13, AHCTF1, IL17D, NOL6, SEZ6, ZNF114, KALRN, GAS7, AKAP6, KCNB1, TAS2R38, WWC2, SLC35A4, PROS1, ZFHX2, ZSCAN5C, PIKFYVE, LILRB1,
PIK3CD, CHML, PTPRZ1, SVOPL, ZNF532, KIAA1549, SSH1, SEMA5A, LRRFIP1, HTN1, BUB1, ITGB6, DLC1, TTF2, CACNA1H, CMPK1, IL6ST, RRH, BYSL, ATF7IP, IGSF5, MAN2B2, LRCH4, GPRC6A, SLC4A4,
PROM1, OBSCN, DSCAML1, CHD4, PADI3, LCE6A, ZNF732, PCDHB8, MTA1, RBM10, ASXL1, RAPH1, PTCH1, POM121C, LRRTM1, GCKR, UNC79, ABCA5, ANKRD53, ANAPC16, ARSH, SPATA9, DRC7, PHACTR1, CHRNA4,
DYNC2I1, EML5, PNPLA7, PLXNB1, RNF213, RUSC1, SPRY4, SPTBN5, ARHGEF17, CASP14, PSD4, OR4D9, CCNYL2, C4A, FAM153B, ATP12A, TIAM1, DOP1A, RYR3, FGFRL1, PDZRN4, MAN1A2, SAMD13, MBD6, SCN5A,
SMCR8, FAM161A, TRIM16, LMNB2, RAB11FIP1, KIF15, EDDM3B, KRTAP1-3, MMP10, ZNF284, HSPG2, TAB3, KMT5C, MAPK15, ZNF804A, HLF, MATR3, NPC1, SNAP47, THOC2, ATG2A, ESCO1, CCDC70, TTN, CFAP70,
SH3BP4, RNF144B, ZBTB2, FLJ34521, PCDH7, MUC19, ANO8, OSBPL6, OLAH, C2, PCDHA2, ANKRD18A, INO80, IGSF3, PCSK4, RALGAPA1, ARHGAP24, PTPN13, CCDC157, ITGA1, SLC29A4, RNF212, SPRY1, SNAPC4, C4B,
ZSWIM8, MOB4, PKN1, MYO7B, TBK1, PDCL3, GOLGA8IP, ZNF599, USH2A, PHB2, SPHKAP, FGF2, SMC1B, OR1D5, PLAA, DCC, RAD51D, OR51D1, STK11IP, KCNE1, TRIM38, KRTAP9-4, HYDIN, EHD2, ATP13A5,
GPR157, KAT5, SP100, GCC2, POLR1B, ANKRD16, FCRL1, PCNX3, MUC5AC, CDHR1, PC, TSHZ1, GINS4, TRIM7, SEC24C, CFAP44, FOLH1, OR2L1P, NRAS, PDE8A, NHERF1, CNTN4, KRT20, ANKRD27, BRWD3,
MCTP1, PLEC, HECW1, PDGFRB, CEP57, LMF2, ATP13A1, SNX33, EP300, FRG2C, MACF1, NALCN, MUC16, CERKL, WDR55, VWCE, QRFP, WDR27, ZIM3, EPHB6, CEP295, MLLT10, ELK3, BMS1, CELF4,
COX15, ZNF365, AIFM1, AGL, SORL1, UTS2B, SEPTIN9, DHX16, MAPK12, DNAJC11, ARHGAP42, ADGRA1, TAPBPL, IFT122, ZFHX4, SH3TC1, PIGN, TAS2R1, NR0B1, PCDHGA3, ZIC5, ADGRE5, NBPF10, CA10, GOLGA8H,
FKBP4, NEIL3, TRIM17, WDR59, TNFRSF13B, CNTN2, PCDHB5, MUC5B, SNX31, MAML1, GTF2H4, FAT1, TTC16, DTHD1, MAGI1, PLA2G15, DIO3, MTUS1, TPTE, ZIC4, TENT5A, ZNF682, ATAD2
